PLEKHM1 (Homo sapiens): relations recorded in MSigDB transcription factor motif sets

PLEKHM1 has its expression controlled by SP1; SP3.